microRNA set: regulation of postsynaptic density protein 95 clustering (GO:1902897)
Species: Mus musculus
Database: miEAA, GO Annotations indirect mature

microRNAs (12):
mmu-miR-9-5p, mmu-miR-3572-3p, mmu-miR-340-5p, mmu-miR-669b-5p, mmu-miR-190a-5p, mmu-miR-223-3p, mmu-miR-362-5p, mmu-miR-34b-5p, mmu-miR-410-3p, mmu-miR-344e-3p, mmu-miR-344d-3p, mmu-miR-17-5p
